Set: PMC3138532__F1
Species: Homo sapiens
Database: Harmonizome dataset PFOCR Pathway Figure Associations 2023
Description: HNSCC tumor microenvironment (Pathway Figure Optical Character Recognition, )
Study: PMC3138532
Link: https://pfocr.wikipathways.org/figures/PMC3138532__F1.html
Set type: pathway

Genes (8):
IGF1R, IL6R, GRB2, MTOR, EGFR, STAT3, EGF, SRC
